Organism: Rattus norvegicus
Source: Alliance of Genome Resources disease annotations
Evidence codes: IEA electronic annotation

Associated genes (1):
- Kif14 (kinesin family member 14): implicated via orthology, IEA based on KIF14 (Hsa)

Disease: primary autosomal recessive microcephaly 20
A primary autosomal recessive microcephaly that has material basis in homozygous or compound heterozygous mutation in the KIF14 gene on chromosome 1q31.
Identifier: DOID:0051031
Synonyms: MCPH20
Parent terms: is a autosomal recessive primary microcephaly
